# GO0031528 microvillus membrane

Organism: Homo sapiens
Source: miEAA, miRWalk GO mature

microRNAs (40):
hsa-let-7b-5p, hsa-miR-1180-3p, hsa-miR-1226-3p, hsa-miR-124-3p, hsa-miR-133a-3p, hsa-miR-142-3p, hsa-miR-145-5p, hsa-miR-149-5p, hsa-miR-155-5p, hsa-miR-182-5p, hsa-miR-183-5p, hsa-miR-185-5p, hsa-miR-186-5p, hsa-miR-18a-5p, hsa-miR-192-5p, hsa-miR-200a-3p, hsa-miR-200c-3p, hsa-miR-204-5p, hsa-miR-214-3p, hsa-miR-215-5p, hsa-miR-221-3p, hsa-miR-222-3p, hsa-miR-223-3p, hsa-miR-25-3p, hsa-miR-26b-5p,
hsa-miR-30a-5p, hsa-miR-324-5p, hsa-miR-328-3p, hsa-miR-331-3p, hsa-miR-335-5p, hsa-miR-34a-5p, hsa-miR-363-3p, hsa-miR-423-5p, hsa-miR-532-3p, hsa-miR-615-3p, hsa-miR-744-5p, hsa-miR-877-3p, hsa-miR-92a-3p, hsa-miR-96-5p, hsa-miR-98-5p
